Organism: Homo sapiens
Source: ChEA3 tissue library, pancreas
Content: genes co-expressed with the factor in samples of this tissue

Co-expressed genes (300):
C1QL4, EPOP, CSPG5, ADAM11, HASPIN, ECT2, KIF2C, BUB1, ERCC6L, LRFN1, RUMY4, NEMP1, XPO5, RUMY1, NCAPD3, RP11-496I2.5, PRRT4, TRIP13, FASTKD4, DKKL1, GJC1, PCOLCE2, NDC1, TTK, DLX2,
CDCA7, BUB1B, PPP2R5D, CDC25A, DUXAP8, LMNB2, CKAP5, OTX1, CYB5B, TYMS, RP11-312J18.5, PGAM5, PSRC1, CHEK2, RGS9BP, RNF182, DLX1, NUP155, CDC25B, CENPI, ATIC, MCM2, CCNE1, DTL, RUMY2,
MYPN, SLC35F2, CHEK1, OPRL1, SBK3, MYC, NF2, MCTS2, MELK, SPAG5, RAD54L, ANLN, CCT3, SMS, GPSM2, NCAPH, ZIC5, SPACDR, GINS1, SH2D5, GOLGA8H, ISM2, MSH2, DEPDC1, RFWD3,
DHFR, PRAME, FAM53A, DNAAF5, PFAS, NOLC1, KIFC1, SPDYE12, RACGAP1, KIF11, CAP2, GABRD, UCK2, CENPA, DLK2, ARHGAP11A, HJURP, SHC1, SHCBP1, ORC1, RASGEF1C, ARMC12, MCM7, ELMOD1, CDCA8,
COL6A4P1, CDCA5, PMS2, ULBP3, TUFM, ACOT7, GCNT2, ZNF217, DFFA, KIF4A, UHRF1, USP39, PARPBP, CDC20, RGS20, FAM86JP, UNG, KIF23, ANAPC1, NDC80, NOC3L, P2RX5, CCT4, RUVBL1, DHX33,
SCML2, NCAPG, HOXB8, NUP43, BCL2L12, ZMYM1, KNL1, VIM, ENTR1, SIX1, KREMEN2, CCNA2, CIT, RP11-575G13.2, PLK4, UTP14A, ALDH4A1, BIRC5, NLN, INTS13, AIFM1, NPAS1, GRHPR, STIL, TMPO,
GATA2, SGO2, DLGAP5, KIF22, MCIDAS, LAS1L, GART, MRPS27, PRMT3, RAD54B, NCAPG2, HNRNPLP2, ICAM5, ERFE, WDR75, XPO1, PDCD11, NEU3, GEMIN5, SMIM45, CTPS1, NOB1, CKAP2, CENPH, PPAT,
SAE1, C12orf56, FOXK2, CENPO, GEMIN4, CIP2A, PAICS, TOPBP1, B4GALNT1, ADISSP, SKA1, PLK1, POFUT1, KIF14, SNX18P7, GMPS, TEX19, ANKRD27, SMC4, FSD1, ATP8B3, HMMR, EMD, ETV5, ODF2,
POC1A, IGF2BP2, NPM1, BCORL1, RAET1K, LRPPRC, CABYR, MYBL1, AURKA, WDR62, MRGBP, CDCA4, CKS1BP3, ABC13-48559800H2.1, CD109, RNF26, PRC1, TPX2, COLGALT1, UPK1A, PHF13, MYBBP1A, KPNB1, SSR4P1, ENTREP3,
DPF1, BZW2, ZNF887P, PRKDC, DDIAS, SLC4A7, CEP55, EFTUD2, ELK1, TWNK, SLC25A1P5, NUF2, DKC1, MCM6, NUSAP1, CKAP2L, ESPL1, GAS2L3, TP53, NCAPD2, CYP4F22, IMMT, CDC25C, NLE1, NUP93,
ZP3, RUVBL2, RHEBL1, DSCC1, CAD, RP11-45M22.4, AHCY, PRTN3, ERLIN1, IPO7, ADORA2B, TSSK5P, RYK, CH17-264B6.4, TFAP2A, PIMREG, IL12A, MRPL37, TMEM221, NKRF, FBXO5, LMNB1, GBX2, SRPK1, PRRX2,
EME1, SLC5A6, RPA1, ALYREF, POLQ, CASTOR1, ZIC2, TRAIP, HCN2, MICB, CBL, KCNIP3, ATP5MF-PTCD1, MCM4, DPH2, POGLUT3, FIGNL1, RAD51, MCOLN2, KLHL4, KIF24, PAK2, FOXD2, NOC2L, RTTN

Transcription factor: DLX4 (distal-less homeobox 4)
